# HCN2

Organism: Homo sapiens
Source: Harmonizome dataset Pathway Commons Protein-Protein Interactions
Set type: interacting protein
Association: protein-protein associations from low-throughput or high-throughput protein-protein interaction data
Measurement: association by data aggregation

hyperpolarization activated cyclic nucleotide gated potassium channel 2. Hyperpolarization-activated cation channels of the HCN gene family, such as HCN2, contribute to spontaneous rhythmic activity in both heart and brain.[supplied by OMIM, Jul 2010] (NCBI Entrez Gene Database, 610)

Genes (31):
- ADCY10 (adenylate cyclase 10)
- HCN4 (hyperpolarization activated cyclic nucleotide gated potassium channel 4)
- GNAS (GNAS complex locus)
- ADCY4 (adenylate cyclase 4)
- SRC (SRC proto-oncogene, non-receptor tyrosine kinase)
- TTC21B (tetratricopeptide repeat domain 21B)
- ADCY6 (adenylate cyclase 6)
- GNAZ (G protein subunit alpha z)
- GNAI1 (G protein subunit alpha i1)
- ADCY9 (adenylate cyclase 9)
- WDR19 (WD repeat domain 19)
- IFT122 (intraflagellar transport 122)
- CALM1 (calmodulin 1)
- HCN1 (hyperpolarization activated cyclic nucleotide gated potassium channel 1)
- GRB2 (growth factor receptor bound protein 2)
- IFT140 (intraflagellar transport 140)
- TULP3 (TUB like protein 3)
- GNAI2 (G protein subunit alpha i2)
- UBC (ubiquitin C)
- ADCY5 (adenylate cyclase 5)
- GPR161 (G protein-coupled receptor 161)
- GNAL (G protein subunit alpha L)
- ADCY7 (adenylate cyclase 7)
- WDR35 (WD repeat domain 35)
- ADCY8 (adenylate cyclase 8)
- ADCY3 (adenylate cyclase 3)
- GNAI3 (G protein subunit alpha i3)
- FYN (FYN proto-oncogene, Src family tyrosine kinase)
- ADCY2 (adenylate cyclase 2)
- ADCY1 (adenylate cyclase 1)
- ABL1 (ABL proto-oncogene 1, non-receptor tyrosine kinase)

Link: http://www.ncbi.nlm.nih.gov/gene/610
